Gene list: Enlarged Heart (MP:0000274)
Species: Mus musculus
Database: Enrichr library KOMP2 Mouse Phenotypes 2022
Set type: genes associated with a phenotype
Resource: https://www.mousephenotype.org/

Genes (427):
Grp, Abhd17c, Abtb1, Ace2, Acoxl, Actl7b, Adam8, Adamts9, Adamtsl3, Adipoq, Adrb2, Aebp1, Agpat5, Prg3, Ak7, Akap10, Alpk3, Amelx, Amigo3, Ankfy1, Ankub1, Anxa1, Ap2s1, Apobec1, Arg2,
Arhgap19, Arhgef12, Arhgef16, Arih2, Arl16, Arl5c, Arl9, Armcx1, Asb7, Ascl5, Atf2, Atf4, Atg7, Atp1a1, Atp6v1b1, B3gnt7, Baat, Babam1, Bbox1, Bbs12, Bcl2l15, Birc6, Bloc1s6, Brinp3, Btbd18,
Btbd7, Btbd8, Bysl, Cab39l, Cabcoco1, Cabin1, Cabp4, Cacna1f, Cacnb2, Cactin, Calb1, Calcb, Calhm1, Camk4, Cand1, Casc3, Ccdc92, Ccl28, Ccn3, Ccr2, Ccr3, Cd27, Cd300e, Cd83, Cdan1,
Cdc50b, Cdk9, Cdkn1a, Cep83, Cer1, Cfb, Chic2, Chrnb2, Chst2, Chsy1, Churc1, Ciao2b, Cilk1, Cimap1b, Cimap1d, Clcnkb, Cln8, Clnk, Clps, Cndp2, Cnnm2, Cnot7, Cog5, Col1a2, Cops7a,
Crabp2, Crbn, Crlf2, Crx, Crygc, Csf3r, Csnk2a2, Cst6, Ctnnbip1, Cul5, Cxcl17, Cyb561, Cygb, Cyp27a1, Cyren, Cysltr2, Daxx, Dazap1, Dbn1, Dcaf8, Dcxr, Ddx54, Dennd10, Dgat2l6, Dgkq,
Dhcr7, Disc1, Dkk4, Dnah6, Dnase1, Dnase1l2, Dpm2, Dpy19l1, Dstn, Dtx4, Ebf1, Ebf2, Edar, Eloa, Emc8, Emx1, Enam, Enkd1, Entpd8, Entr1, Ephb1, Esrp2, Erf, Etv6, Evc2,
Exosc3, Fah, Fam124a, Fam161b, Fam167a, Fam185a, Fam221a, Fam53a, Fbn2, Fbxl3, Fbxo25, Fbxo44, Fcrla, Fgb, Fgd5, Fgf20, Fgf9, Fhip2b, Flt3, Fndc3b, Folr1, Fosb, Foxo4, Fsd2, Fstl3,
Fzd5, Fzr1, Gabra5, Gabrr2, Gas6, Gdf2, Gkn1, Gkn2, Gna15, Gnb4, Gnptab, Gpbar1, Gpld1, Gpr139, Gpr65, Gprc6a, Gpsm1, Grik5, Grin2b, Grk5, Hacl1, Havcr2, Hddc3, Higd2a, Hivep1,
Hmox2, Hoxa10, Hpdl, Hpgds, Hs3st3b1, Hsd17b4, Ica1l, Il15, Il20rb, Il6, Ippk, Itsn2, Ivl, Kcna10, Kcnab3, Kdm3a, Kif16b, Klf9, Klhl10, Krit1, Krt27, Krtap17-1, Krtap7-1, Krtap8-1, Lactb,
Lama5, Lancl2, Larp1, Lef1, Lgr6, Lhx5, Lipe, Lmod3, Lmtk2, Lrrc17, Lrrc30, Lrrtm2, Lst1, Lta, Luc7l, Ly86, Maf, Mapkapk3, Marchf3, Marchf8, Marveld2, Marveld3, Mbd6, Med1, Mfng,
Mief1, Mllt10, Mmp2, Mplkip, Ms4a3, Msantd1, Msh3, Mtap, Mthfd2l, Mtpap, Myb, Mycbp2, Naa10, Naa38, Ncbp3, Nck1, Ncoa5, Negr1, Nhlrc3, Niban1, Nnat, Notch3, Npr3, Nr1d1, Nrxn2,
Nt5e, Nudt19, Nuggc, Odf4, Otol1, P2ry13, P3h1, Padi4, Pate2, Pde6a, Pde6b, Pdgfrb, Pdik1l, Pdlim7, Pdp1, Peli1, Pglyrp4, Phc3, Pitx2, Pla2g2f, Pla2g4b, Plat, Plce1, Plekha8, Pmch,
Pms1, Pou2f3, Ppp2r5c, Prelid2, Prkab1, Prkg1, Prpf38b, Prss1, Prss21, Prss35, Prss54, Prss55, Psmb11, Ptchd4, Ptgis, Ptpn14, Ptprm, Ptprs, Rab32, Ranbp10, Rasd1, Rassf8, Rbm22, Rbms1, Rgcc,
Rgl1, Rhag, Rhpn1, Riok2, Rlim, Rnase12, Rnd2, Rnd3, Rnf10, Rnf168, Rnf19b, Rnf208, Rnf223, Rnf31, Rpl12, Rtl5, Rtn4rl2, Ryk, Sack1d, Sbf1, Cd36, Scarb1, Scel, Sema4d, Sema6c, Sephs2,
Septin6, Shld1, Sik2, Six1, Slc10a1, Slc25a3, Slc35b4, Slc38a11, Slc9b1, Smim8, Snai2, Snrnp200, Sowaha, Sox14, Sox21, Spata22, Spata31f3, Spata46, Sphk1, Spink13, Spred1, Spred2, Spryd4, Spz1, Srr,
Ssbp2, Sstr2, Stim1, Sting1, Stx11, Sumf1, Sumo1, Taf9b, Tdo2, Tfap4, Tfr2, Tgfbr2, Thbs1, Tiparp, Tmem160, Tmem184b, Tmem225, Tmem237, Tmem63c, Tmub2, Tnfaip8l1, Tnfrsf1a, Tnxb, Tomm6, Tox,
Trappc2l, Tspan32, Twist2, Txndc5, Tyro3, Ube2b, Ube2f, Ubqln4, Ubr2, Ucn3, Uggt1, Unc119, Usp54, Vegfd, Vldlr, Wdhd1, Wdr11, Wfdc2, Wnt11, Zbed4, Zbtb16, Zbtb46, Zc2hc1c, Zc3h8, Zfat,
Zrsr2
